Organism: Arabidopsis thaliana
Source: Plant Cistrome DAP-seq (O'Malley et al. 2016) (part 2 of 2)
Assay: DAP-seq on native, methylated leaf genomic DNA
Peaks: 21330
Target rule: peak summit from 1,000 bp upstream to 200 bp downstream of the gene start

Genes with a peak near their start, continued:
AT4G05494, AT4G05497, AT4G06599, AT4G08210, AT4G08280, AT4G08351, AT4G08370, AT4G08395, AT4G08520, AT4G08640, AT4G08730, AT4G08740, AT4G08949, AT4G09040, AT4G09100, AT4G09120, AT4G09130, AT4G09300, AT4G09432, AT4G09440, AT4G09490, AT4G09630, AT4G09647, AT4G09649, AT4G09940,
AT4G09970, AT4G10010, AT4G10300, AT4G10320, AT4G10370, AT4G10400, AT4G10410, AT4G10420, AT4G10430, AT4G10480, AT4G10507, AT4G10596, AT4G10720, AT4G10820, AT4G10925, AT4G11175, AT4G11410, AT4G11560, AT4G11570, AT4G11580, AT4G11590, AT4G11655, AT4G11680, AT4G11690, AT4G11700,
AT4G11750, AT4G11770, AT4G11990, AT4G12060, AT4G12065, AT4G12115, AT4G12170, AT4G12190, AT4G12220, AT4G12230, AT4G12280, AT4G12290, AT4G12380, AT4G12382, AT4G12405, AT4G12432, AT4G12590, AT4G12600, AT4G12731, AT4G12735, AT4G12940, AT4G12950, AT4G13100, AT4G13190, AT4G13200,
AT4G13210, AT4G13220, AT4G13263, AT4G13265, AT4G13270, AT4G13440, AT4G13500, AT4G13680, AT4G13710, AT4G13960, AT4G14190, AT4G14225, AT4G14226, AT4G14276, AT4G14305, AT4G14380, AT4G14385, AT4G14390, AT4G14415, AT4G14530, AT4G14615, AT4G14990, AT4G15030, AT4G15040, AT4G15050,
AT4G15240, AT4G15430, AT4G15670, AT4G15690, AT4G15765, AT4G15770, AT4G15810, AT4G15820, AT4G15955, AT4G15970, AT4G16008, AT4G16030, AT4G16040, AT4G16050, AT4G16095, AT4G16200, AT4G16230, AT4G16235, AT4G16330, AT4G16355, AT4G16460, AT4G16720, AT4G16800, AT4G16830, AT4G16920,
AT4G16930, AT4G17020, AT4G17180, AT4G17200, AT4G17210, AT4G17260, AT4G17440, AT4G17520, AT4G17560, AT4G17612, AT4G17680, AT4G17690, AT4G17713, AT4G17780, AT4G17790, AT4G17800, AT4G17830, AT4G17990, AT4G18080, AT4G18090, AT4G18180, AT4G18220, AT4G18230, AT4G18320, AT4G18340,
AT4G18425, AT4G18450, AT4G18490, AT4G18501, AT4G18660, AT4G18820, AT4G18900, AT4G18905, AT4G18920, AT4G18950, AT4G18970, AT4G19006, AT4G19045, AT4G19050, AT4G19130, AT4G19140, AT4G19240, AT4G19360, AT4G19370, AT4G19420, AT4G19440, AT4G19460, AT4G19470, AT4G19500, AT4G19570,
AT4G19580, AT4G19670, AT4G19800, AT4G19820, AT4G19980, AT4G20095, AT4G20100, AT4G20190, AT4G20210, AT4G20220, AT4G20250, AT4G20290, AT4G20325, AT4G20430, AT4G20790, AT4G20860, AT4G21010, AT4G21020, AT4G21240, AT4G21250, AT4G21260, AT4G21300, AT4G21366, AT4G21450, AT4G21650,
AT4G21770, AT4G21780, AT4G21903, AT4G21926, AT4G22110, AT4G22160, AT4G22240, AT4G22265, AT4G22305, AT4G22310, AT4G22320, AT4G22380, AT4G22513, AT4G22517, AT4G22580, AT4G22592, AT4G22660, AT4G22666, AT4G22720, AT4G22820, AT4G22840, AT4G22850, AT4G22940, AT4G22960, AT4G22990,
AT4G23103, AT4G23330, AT4G23360, AT4G23510, AT4G23580, AT4G23720, AT4G23730, AT4G23882, AT4G23915, AT4G23950, AT4G23970, AT4G24050, AT4G24070, AT4G24170, AT4G24231, AT4G24290, AT4G24300, AT4G24430, AT4G24550, AT4G24590, AT4G24600, AT4G24610, AT4G24750, AT4G24760, AT4G24810,
AT4G24830, AT4G24910, AT4G25070, AT4G25150, AT4G25180, AT4G25290, AT4G25300, AT4G25580, AT4G25740, AT4G25890, AT4G25900, AT4G26055, AT4G26170, AT4G26225, AT4G26350, AT4G26370, AT4G26375, AT4G26380, AT4G26450, AT4G26460, AT4G26582, AT4G27050, AT4G27120, AT4G27190, AT4G27290,
AT4G27390, AT4G27395, AT4G27400, AT4G27435, AT4G27720, AT4G27900, AT4G27930, AT4G28010, AT4G28020, AT4G28160, AT4G28180, AT4G28181, AT4G28200, AT4G28290, AT4G28330, AT4G28370, AT4G28405, AT4G28430, AT4G28450, AT4G28460, AT4G28480, AT4G28650, AT4G28670, AT4G28790, AT4G28870,
AT4G29030, AT4G29420, AT4G29450, AT4G29530, AT4G29560, AT4G29580, AT4G29620, AT4G29680, AT4G29710, AT4G29905, AT4G29950, AT4G29980, AT4G30010, AT4G30020, AT4G30030, AT4G30040, AT4G30050, AT4G30097, AT4G30100, AT4G30240, AT4G30310, AT4G30330, AT4G30350, AT4G30380, AT4G30650,
AT4G30660, AT4G30670, AT4G30790, AT4G30830, AT4G30872, AT4G30910, AT4G30993, AT4G31010, AT4G31070, AT4G31136, AT4G31170, AT4G31180, AT4G31330, AT4G31360, AT4G31460, AT4G31520, AT4G31530, AT4G31615, AT4G31620, AT4G31690, AT4G31810, AT4G31830, AT4G31860, AT4G31985, AT4G32020,
AT4G32080, AT4G32130, AT4G32250, AT4G32378, AT4G32380, AT4G32390, AT4G32420, AT4G32430, AT4G32440, AT4G32510, AT4G32640, AT4G32785, AT4G32790, AT4G32800, AT4G32820, AT4G32924, AT4G32990, AT4G33150, AT4G33170, AT4G33230, AT4G33280, AT4G33400, AT4G33490, AT4G33560, AT4G33610,
AT4G33780, AT4G33820, AT4G33840, AT4G33900, AT4G33970, AT4G34035, AT4G34170, AT4G34180, AT4G34215, AT4G34220, AT4G34320, AT4G34330, AT4G34420, AT4G34450, AT4G34500, AT4G34660, AT4G34780, AT4G34880, AT4G34881, AT4G34930, AT4G34950, AT4G34975, AT4G35025, AT4G35030, AT4G35263,
AT4G35320, AT4G35335, AT4G35510, AT4G35589, AT4G35670, AT4G35710, AT4G35750, AT4G35880, AT4G36120, AT4G36130, AT4G36230, AT4G36420, AT4G36470, AT4G36530, AT4G36560, AT4G36610, AT4G36790, AT4G36791, AT4G36850, AT4G36945, AT4G36970, AT4G37022, AT4G37220, AT4G37295, AT4G37380,
AT4G37409, AT4G37420, AT4G37710, AT4G37820, AT4G37860, AT4G37900, AT4G37920, AT4G38060, AT4G38090, AT4G38092, AT4G38405, AT4G38410, AT4G38500, AT4G38552, AT4G38560, AT4G38690, AT4G38710, AT4G38810, AT4G38840, AT4G38870, AT4G39020, AT4G39050, AT4G39110, AT4G39235, AT4G39270,
AT4G39290, AT4G39300, AT4G39345, AT4G39360, AT4G39404, AT4G39530, AT4G39670, AT4G39690, AT4G39753, AT4G39756, AT4G39795, AT4G39900, AT4G39952, AT4G39955, AT4G40000, AT4G40042, AT4G40085, AT5G01030, AT5G01070, AT5G01075, AT5G01140, AT5G01150, AT5G01215, AT5G01260, AT5G01320,
AT5G01390, AT5G01460, AT5G01590, AT5G01720, AT5G01790, AT5G01800, AT5G01860, AT5G01880, AT5G01881, AT5G01890, AT5G01940, AT5G01980, AT5G02000, AT5G02021, AT5G02025, AT5G02090, AT5G02170, AT5G02180, AT5G02280, AT5G02385, AT5G02460, AT5G02480, AT5G02590, AT5G02640, AT5G02830,
AT5G02870, AT5G02960, AT5G02970, AT5G02980, AT5G03110, AT5G03320, AT5G03350, AT5G03440, AT5G03445, AT5G03450, AT5G03452, AT5G03460, AT5G03480, AT5G03490, AT5G03560, AT5G03668, AT5G03810, AT5G03900, AT5G03905, AT5G03930, AT5G03970, AT5G04000, AT5G04045, AT5G04267, AT5G04310,
AT5G04350, AT5G04380, AT5G04386, AT5G04700, AT5G04885, AT5G04910, AT5G04920, AT5G04970, AT5G04980, AT5G05020, AT5G05100, AT5G05230, AT5G05480, AT5G05510, AT5G05657, AT5G05710, AT5G05750, AT5G05790, AT5G05795, AT5G05880, AT5G05910, AT5G05960, AT5G05965, AT5G06130, AT5G06350,
AT5G06790, AT5G06970, AT5G06980, AT5G07030, AT5G07090, AT5G07135, AT5G07160, AT5G07310, AT5G07600, AT5G07610, AT5G07770, AT5G07790, AT5G07842, AT5G07910, AT5G08050, AT5G08090, AT5G08240, AT5G08250, AT5G08340, AT5G08390, AT5G08391, AT5G08400, AT5G08535, AT5G08565, AT5G08720,
AT5G08750, AT5G09390, AT5G09430, AT5G09445, AT5G09560, AT5G09700, AT5G09760, AT5G09770, AT5G09820, AT5G09840, AT5G09940, AT5G10050, AT5G10200, AT5G10210, AT5G10570, AT5G10620, AT5G10660, AT5G10690, AT5G10695, AT5G10730, AT5G10900, AT5G10950, AT5G10980, AT5G11010, AT5G11280,
AT5G11325, AT5G11370, AT5G11400, AT5G11460, AT5G11475, AT5G11550, AT5G11610, AT5G11700, AT5G11710, AT5G11750, AT5G11820, AT5G11850, AT5G11880, AT5G11900, AT5G11930, AT5G11960, AT5G11990, AT5G12010, AT5G12043, AT5G12050, AT5G12100, AT5G12236, AT5G12280, AT5G12300, AT5G12310,
AT5G12880, AT5G12920, AT5G12980, AT5G13070, AT5G13200, AT5G13250, AT5G13310, AT5G13340, AT5G13350, AT5G13360, AT5G13380, AT5G13500, AT5G13520, AT5G13610, AT5G14011, AT5G14280, AT5G14290, AT5G14330, AT5G14460, AT5G14500, AT5G14602, AT5G14610, AT5G14700, AT5G14890, AT5G14940,
AT5G14980, AT5G14990, AT5G14995, AT5G15000, AT5G15022, AT5G15110, AT5G15240, AT5G15320, AT5G15390, AT5G15520, AT5G15570, AT5G15690, AT5G15750, AT5G15940, AT5G16090, AT5G16200, AT5G16210, AT5G16235, AT5G16285, AT5G16286, AT5G16300, AT5G16330, AT5G16360, AT5G16420, AT5G16453,
AT5G16567, AT5G16720, AT5G16870, AT5G16950, AT5G16990, AT5G17040, AT5G17090, AT5G17130, AT5G17250, AT5G17262, AT5G17350, AT5G17380, AT5G17510, AT5G17580, AT5G17650, AT5G17730, AT5G17820, AT5G17830, AT5G17847, AT5G17850, AT5G17930, AT5G17950, AT5G17970, AT5G17980, AT5G18085,
AT5G18090, AT5G18130, AT5G18160, AT5G18220, AT5G18320, AT5G18360, AT5G18380, AT5G18420, AT5G18470, AT5G18490, AT5G18500, AT5G18780, AT5G18850, AT5G18910, AT5G18920, AT5G19050, AT5G19060, AT5G19100, AT5G19221, AT5G19390, AT5G19485, AT5G19640, AT5G19670, AT5G19850, AT5G19880,
AT5G20060, AT5G20080, AT5G20120, AT5G20160, AT5G20170, AT5G20181, AT5G20190, AT5G20225, AT5G20260, AT5G20310, AT5G20660, AT5G20856, AT5G20858, AT5G20870, AT5G20885, AT5G20940, AT5G20970, AT5G21222, AT5G21900, AT5G22020, AT5G22040, AT5G22190, AT5G22210, AT5G22390, AT5G22400,
AT5G22440, AT5G22545, AT5G22555, AT5G22660, AT5G22700, AT5G22788, AT5G22850, AT5G22870, AT5G23110, AT5G23160, AT5G23170, AT5G23330, AT5G23390, AT5G23400, AT5G23405, AT5G23460, AT5G23535, AT5G23710, AT5G23850, AT5G23908, AT5G23910, AT5G23950, AT5G24000, AT5G24010, AT5G24040,
AT5G24050, AT5G24080, AT5G24165, AT5G24190, AT5G24316, AT5G24390, AT5G24710, AT5G24840, AT5G24870, AT5G24879, AT5G24880, AT5G24940, AT5G25040, AT5G25050, AT5G25100, AT5G25102, AT5G25230, AT5G25280, AT5G25320, AT5G25330, AT5G25340, AT5G25420, AT5G25430, AT5G25470, AT5G25475,
AT5G25550, AT5G25560, AT5G25625, AT5G25630, AT5G25790, AT5G25840, AT5G25930, AT5G26100, AT5G26114, AT5G26130, AT5G26180, AT5G26250, AT5G26300, AT5G26330, AT5G26730, AT5G26731, AT5G26749, AT5G26760, AT5G26810, AT5G26840, AT5G27010, AT5G27020, AT5G27120, AT5G27230, AT5G27310,
AT5G27460, AT5G27470, AT5G27920, AT5G27945, AT5G27967, AT5G28010, AT5G28052, AT5G28180, AT5G28190, AT5G28210, AT5G28262, AT5G28320, AT5G28470, AT5G28520, AT5G28781, AT5G31412, AT5G33370, AT5G33399, AT5G33406, AT5G34581, AT5G35050, AT5G35180, AT5G35370, AT5G35375, AT5G35631,
AT5G35640, AT5G35660, AT5G35740, AT5G35760, AT5G36190, AT5G36240, AT5G36260, AT5G37010, AT5G37050, AT5G37140, AT5G37160, AT5G37170, AT5G37200, AT5G37210, AT5G37220, AT5G37240, AT5G37310, AT5G37320, AT5G37340, AT5G37410, AT5G37420, AT5G37430, AT5G37460, AT5G37478, AT5G37540,
AT5G37610, AT5G37650, AT5G37860, AT5G37920, AT5G37930, AT5G38000, AT5G38240, AT5G38250, AT5G38270, AT5G38380, AT5G38386, AT5G38390, AT5G38396, AT5G38400, AT5G38490, AT5G38500, AT5G38550, AT5G38570, AT5G38610, AT5G38720, AT5G38850, AT5G38905, AT5G38950, AT5G39010, AT5G39020,
AT5G39080, AT5G39380, AT5G39390, AT5G39430, AT5G39450, AT5G39470, AT5G39940, AT5G40020, AT5G40080, AT5G40180, AT5G40275, AT5G40300, AT5G40645, AT5G40690, AT5G40880, AT5G41140, AT5G41250, AT5G41550, AT5G41580, AT5G41590, AT5G41740, AT5G41765, AT5G41774, AT5G41780, AT5G41870,
AT5G41950, AT5G41960, AT5G42050, AT5G42053, AT5G42150, AT5G42203, AT5G42320, AT5G42325, AT5G42410, AT5G42490, AT5G42510, AT5G42740, AT5G42850, AT5G42880, AT5G42895, AT5G43020, AT5G43140, AT5G43211, AT5G43400, AT5G43401, AT5G43440, AT5G43450, AT5G43460, AT5G43480, AT5G43520,
AT5G43550, AT5G43560, AT5G43910, AT5G43960, AT5G44065, AT5G44170, AT5G44345, AT5G44360, AT5G44375, AT5G44390, AT5G44400, AT5G44550, AT5G44565, AT5G44582, AT5G44940, AT5G44950, AT5G44960, AT5G44990, AT5G45020, AT5G45113, AT5G45170, AT5G45180, AT5G45310, AT5G45360, AT5G45428,
AT5G45430, AT5G45540, AT5G45630, AT5G45690, AT5G45720, AT5G45790, AT5G45990, AT5G46013, AT5G46060, AT5G46105, AT5G46115, AT5G46230, AT5G46270, AT5G46300, AT5G46440, AT5G46460, AT5G46490, AT5G46530, AT5G46680, AT5G46710, AT5G46920, AT5G46970, AT5G47000, AT5G47030, AT5G47050,
AT5G47130, AT5G47290, AT5G47300, AT5G47306, AT5G47380, AT5G47440, AT5G47490, AT5G47540, AT5G47590, AT5G47700, AT5G47710, AT5G47890, AT5G48020, AT5G48205, AT5G48210, AT5G48240, AT5G48385, AT5G48440, AT5G48510, AT5G48550, AT5G48675, AT5G48680, AT5G48690, AT5G48710, AT5G48730,
AT5G48750, AT5G48800, AT5G49040, AT5G49050, AT5G49110, AT5G49170, AT5G49200, AT5G49210, AT5G49280, AT5G49320, AT5G49350, AT5G49420, AT5G49555, AT5G49600, AT5G49640, AT5G49680, AT5G49690, AT5G49780, AT5G49860, AT5G49900, AT5G49990, AT5G50230, AT5G50360, AT5G50361, AT5G50420,
AT5G50500, AT5G50880, AT5G50890, AT5G50910, AT5G51110, AT5G51150, AT5G51180, AT5G51260, AT5G51310, AT5G51400, AT5G51420, AT5G51470, AT5G51570, AT5G51590, AT5G51670, AT5G51680, AT5G51740, AT5G51812, AT5G51840, AT5G51900, AT5G51920, AT5G51980, AT5G52010, AT5G52070, AT5G52270,
AT5G52330, AT5G52355, AT5G52370, AT5G52420, AT5G52430, AT5G52450, AT5G52480, AT5G52490, AT5G52540, AT5G52605, AT5G52770, AT5G52780, AT5G52880, AT5G52901, AT5G52930, AT5G52990, AT5G53090, AT5G53360, AT5G53410, AT5G53490, AT5G53592, AT5G53610, AT5G53620, AT5G53635, AT5G53640,
AT5G53650, AT5G53700, AT5G53770, AT5G53880, AT5G53895, AT5G53900, AT5G53920, AT5G53960, AT5G54062, AT5G54130, AT5G54148, AT5G54300, AT5G54365, AT5G54370, AT5G54375, AT5G54410, AT5G54420, AT5G54700, AT5G54890, AT5G54930, AT5G54970, AT5G55045, AT5G55050, AT5G55055, AT5G55056,
AT5G55060, AT5G55150, AT5G55270, AT5G55350, AT5G55450, AT5G55460, AT5G55510, AT5G55620, AT5G55650, AT5G55660, AT5G55830, AT5G55840, AT5G55856, AT5G55893, AT5G55950, AT5G55980, AT5G56040, AT5G56100, AT5G56368, AT5G56369, AT5G56400, AT5G56410, AT5G56430, AT5G56452, AT5G56520,
AT5G56530, AT5G56560, AT5G56570, AT5G56690, AT5G56710, AT5G56770, AT5G56790, AT5G56820, AT5G56880, AT5G56890, AT5G56960, AT5G56990, AT5G57060, AT5G57080, AT5G57150, AT5G57200, AT5G57250, AT5G57270, AT5G57345, AT5G57510, AT5G57610, AT5G57655, AT5G57670, AT5G57700, AT5G57720,
AT5G57760, AT5G57820, AT5G57860, AT5G57960, AT5G57970, AT5G58300, AT5G58390, AT5G58412, AT5G58610, AT5G58750, AT5G58800, AT5G58920, AT5G58930, AT5G59050, AT5G59055, AT5G59060, AT5G59070, AT5G59110, AT5G59230, AT5G59240, AT5G59250, AT5G59260, AT5G59400, AT5G59410, AT5G59530,
AT5G59540, AT5G59613, AT5G59616, AT5G59680, AT5G59860, AT5G59960, AT5G59990, AT5G60000, AT5G60060, AT5G60070, AT5G60080, AT5G60250, AT5G60285, AT5G60290, AT5G60310, AT5G60320, AT5G60330, AT5G60335, AT5G60520, AT5G60530, AT5G60610, AT5G60750, AT5G61180, AT5G61190, AT5G61360,
AT5G61370, AT5G61510, AT5G61880, AT5G61890, AT5G61940, AT5G61970, AT5G62080, AT5G62200, AT5G62210, AT5G62340, AT5G62710, AT5G62780, AT5G62860, AT5G62890, AT5G62970, AT5G62998, AT5G63010, AT5G63020, AT5G63135, AT5G63170, AT5G63220, AT5G63225, AT5G63270, AT5G63390, AT5G63690,
AT5G63830, AT5G63900, AT5G63905, AT5G64090, AT5G64110, AT5G64220, AT5G64230, AT5G64430, AT5G64450, AT5G64540, AT5G64541, AT5G64640, AT5G64780, AT5G64855, AT5G64910, AT5G65030, AT5G65130, AT5G65180, AT5G65240, AT5G65274, AT5G65305, AT5G65440, AT5G65490, AT5G65495, AT5G65560,
AT5G65570, AT5G65620, AT5G65687, AT5G65740, AT5G65750, AT5G65980, AT5G66050, AT5G66052, AT5G66080, AT5G66120, AT5G66270, AT5G66500, AT5G66540, AT5G66580, AT5G66650, AT5G66710, AT5G66780, AT5G66790, AT5G66815, AT5G66900, AT5G66970, AT5G67020, AT5G67140, AT5G67150, AT5G67200,
AT5G67340, AT5G67410, AT5G67455, AT5G67460, AT5G67540, AT5G67550, AT5G67640, ATA1, ATAB2, ATAN11, ATAUX2-11, ATB' ALPHA, ATB' BETA, ATCHX5, ATCS, ATCSLA09, ATE1, ATE2, ATERDJ2B, ATFP8, ATG13, ATG18B, ATG18C, ATHSRP54A, ATI1,
AtIPCS3, ATKRS-1, ATL1F, ATL4H, ATL63, ATL8, ATLIG4, ATLP-1, ATMAK3, ATMAP65-6, ATMPK8, AtMT4a, AtNug2, ATP3, ATPMEPCRC, ATPMEPCRD, AtPOT1a, ATPXG2, ATRAD17, ATRER1C1, ATRZ-1A, AtRZ-1b, ATS1, AtS40-3, ATS9,
ATSAC1B, ATSDI1, ATSRL1, ATTPPA, ATU2AF65A, ATUBC2-1, AtVEX1, AUD1, AUG4, AUR1, AUR3, AVP1, B120, BAG2, BAM6, BAM7, BAP1, BAP2, BAS, BASL, BAT1, BBX10, BBX17, BBX18, BCA5,
BCAT3, BCAT7, BCB, BCCP2, BCS1, BDG1, BEH1, BETA-VPE, BFN1, BG3, BG5, BGAL1, BGAL12, BGAL17, BGAL8, BGAL9, BGLU10, BGLU16, BGLU31, BGLU40, BGLU46, BHLH100, BHLH101, bHLH121, BI1,
BIK1, BIR6, BKI1, BLH11, BLOS2, BLT, BON1, BON2, BOR4, BOR5, BPM3, BPS3, BRCA1, BRG3, BRH1, BRI1, BRL3, BRXL1, BSK3, BSK8, BT1, BTI2, BUB3.1, BUB3.2, BZIP24,
BZIP34, bZIP4, BZIP49, BZIP53, bZIP68, bZIP75, C/VIF1, C/VIF2, C2, CA2, CAD9, CAF2, CAL, CAM3, CAND1, Cand8, CAP1, CASP1, CAT5, CAT6, CAT9, CAX3, CAX6, CB5-C, CBF1,
CBF2, CBF4, CBL, CBL1, CBL2, CBL7, CBSX3, CCD7, CcdA, CCH, CCL, CCP2, CCR1, CCR3, CCR4, CDC20.5, CDC25, cdc2cAt, CDC48B, CDF1, CDG1, CDKB2;1, CDKC;1, CDPK1, CDPK6,
CEL5, CEN2, CEP2, CER7, CERK1, CES101, CESA4, CESA5, CESA9, CFIM-25, CFM3A, CHI, ChiC, CHLI1, CHLM, chr31, CHR34, CHX12, CHX2, CHX20, CHX21, CHX26, CHX27, CHX3, CI51,
CID12, CID5, CID6, CID7, CIP1, CIP4, CIP7, CIPK12, CIPK13, CIPK17, CIPK18, CIPK19, CIPK25, CKA2, CKB3, CKB4, ckl12, CKL6, CKS, CLC-F, CLC2, CLE1, CLE10, CLE11, CLE14,
CLE18, CLE22, CLE40, CLE9, CLL1, CLO4, CLP2, CLPB4, CLPC1, CLPP5, CLPS5, CLT1, CLV3, CNGC1, CNGC15, CNGC16, CNGC19, CNGC7, CNGC8, CNGC9, CNX3, COAD, COBL10, COBL11, COBL7,
COP13, COPT3, CP12-2, CP12-3, CP31B, cpHsc70-1, cpHsc70-2, CPISCA, CPK1, CPK14, CPK15, CPK2, CPK20, CPK24, CPK25, CPK26, CPK27, CPK29, CPK31, CPK5, CPK9, CPL2, CPL5, Cpn60alpha2, CPR1,
CPSF100, CPT, cPT5, cPT9, CPUORF7, CRD1, CRF12, CRF3, CRF5, CRF6, CRF7, CRF8, CRK13, CRK15, CRK16, CRK23, CRK27, CRK31, CRK36, CRK5, CRK6, CRK7, CRK8, CRL, CRR4,
CRT1b, CRT3, CRY2, CSD3, CSI1, CSLA07, CSLB01, CSLB02, CSLB03, CSLD1, CSLG1, CSTF64, CSY2, CSY5, CTEXP, CTL2, CUC1, CUL3B, CW7, CXE16, CXE18, CXIP2, CXIP4, CXXS2, CYC1BAT,
CYCA3;3, CYCD3;1, CYCD3;2, CYCD3;3, CYCD7;1, CYCP1;1, CYCP4;1, CYCP4;3, CYCT1;4, CYP702A3, CYP704B1, CYP705A12, CYP705A13, CYP705A2, CYP705A22, CYP705A33, CYP705A4, CYP706A3, CYP706A7, CYP707A2, CYP707A4, CYP709B2, CYP710A1, CYP710A3, CYP714A1,
CYP718, CYP71A15, CYP71A23, CYP71B10, CYP71B2, CYP71B23, CYP71B3, CYP71B34, CYP71B38, CYP71B4, CYP71B9, CYP735A2, CYP76C2, CYP76C6, CYP76G1, CYP77B1, CYP78A6, CYP86A2, CYP86A8, CYP86C1, CYP86C2, CYP86C3, CYP86C4, CYP88A3, CYP89A3,
CYP89A6, CYP89A7, CYP89A9, CYP96A1, CYP96A11, CYP96A14P, CYP96A2, CYP96A5, CYP98A3, CYP98A9, CYSA, CYSC1, CYTC-2, DAZ2, DBP1, DBR1, DCAF1, DCF, DD46, ddf2, DEAR2, DEG3, DEG5, DELTA-OAT, DER2.2,
DES1, DG1, DGAT3, DGK4, DGS1, DI21, DIC2, DIN10, DIR6, DIS1, DJ1A, DL1, DL3, DLAH, DOF4.3, DOF4.7, DOT2, DOT4, DPB, DPBF2, DPD1, DPE1, DPE2, DREB19, DREB2A,
DRH1, DRIP2, DRL1, DRM1, DRP3A, DRP4A, DRP4C, DRP5A, DRT101, DRT111, DRT112, DSS1(V), DUO3, DUR3, DUT1, DXPS1, DYT1, DYW1, E13L3, EBS3, EBS5, EC1.2, EC1.3, ECH2, ECT6,
EDA1, EDA12, EDA18, EDA24, EDA31, EDA36, EDA4, EDA5, EDA7, EDA8, EDD1, EFE, EIF4B2, EIL2, EIN4, EIR1, ELC-Like, ELF3, ELF4, ELF5A-3, ELF9, ELP6, EMB1006, emb1027, EMB1270,
emb1379, EMB1467, emb1473, EMB1687, EMB175, EMB1793, emb1997, emb2004, emb2170, emb2184, EMB2271, emb2411, EMB2423, emb2458, EMB2719, emb2731, emb2742, EMB2745, EMB2752, EMB2758, EMB2766, EMB2770, EMB2773, EMB2816, EMB3006,
EMB3111, EMF1, EML3, ENDO3, ENDO5, ENO1, ENODL14, ENODL15, ENODL16, ENODL20, ENODL3, ENODL4, ENODL8, ENODL9, EP1, EPC1, EPR1, ERA1, ERCC1, ERD1, ERD14, ERD2B, ERD7, ERD9, ERF1-1,
ERF53, ERF73, ERF8, ERH3, ERL1, ERL2, ERO1, ERO2, ESP, ESP1, ET2, ETR1, EXL6, EXLA1, EXO70C2, EXO70H1, EXO70H4, EXPA10, EXPA11, EXPA12, EXPA2, EXPA5, EXPA6, EXPA9, EXPB1,
EXPB4, EXT-like, FAAH, FAB1B, FACT, FAD3, FAD5, FAP1, FAR8, FATB, FBD1, FBH4, FBS3, FD4, FDM3, FDM4, FED A, FER2, FEY, FEZ, FH3, FHY1, FIP2, FK, FKBP12,
FKBP13, FLA11, FLA17, FLA2, FLA6, FLA8, FLA9, FLP1, FLR1, FLS5, FOA1, FRA1, FRD3, FRO2, FRO4, FRO8, FRS12, FRS3, FSD3, FTSH1, ftsh10, FU, FUM2, FUT11, FUT2,
FUT5, FUT6, FY, FYPP1, FZL, FZR2, G18F, G3Pp2, G4, GA3, GAD5, GAE3, GALS1, GALS2, GAMT1, GAPA, GAPC2, GAPCP-2, GASA2, GASA6, GATA1, GATA16, GATA19, GATA2, GATA23,
GATB, GATL3, GATL4, GATL5, GAUT12, GAUT14, GAUT2, GAUT7, GBF3, GC4, GCL2, GCP2, GDAP1, GDPD2, GDU3, GDU5, GEA6, GER1, GEX3, GFAT, GGH3, GGPS2, GH9B16, GH9B17, GIF2,
GIK, GILP, GL2, GLB3, GlcNAc1pUT2, GLE1, GLN1;4, GLP10, GLP4, GLP9, GLR1.1, GLR2.2, GLR2.3, GLR2.4, GLTP1, GLX2-4, GLYI8, GMD1, GMI1, GNA1, GNL1, GolS10, GolS4, GOX1, GOX2,
GOX3, GPAT1, GPAT5, GPAT6, GPCR, GPP1, GPX2, GR1, GRF1, GRF4, GRF5, GRF8, GRF9, GRH1, GRP19, GRP2B, GRP3S, GRP5, GRP9, GRX480, GS1, GSK1, GSL09, GSNAP, GSO2,
GSTF12, GSTF14, GSTF4, GSTF7, GSTL3, GSTU1, GSTU12, GSTU14, GSTU18, GSTU2, GSTU22, GSTU25, GSTU7, GSTZ1, GSTZ2, GTE3, GulLO6, GUS2, GXM2, GXM3, GXMT1, HA4, HA5, HA8, HAC12,
HAC2, HAI3, HAK5, HAM1, HAOX1, HAP13, HAT14, HB-1, HB-12, HB-2, HB-7, HB16, HB18, HB2, HB23, HB25, HB26, HB30, HB33, HB4, HBT, HCA2, HCF106, HCF173, HD2C,
HDA08, HDA18, HDA2, HDA9, HDG4, HDG7, HDH, HEMA2, HEMA3, HEMB1, hemf2, HEN4, HGO, HIPL2, HIR1, HIR2, HIS1-3, HK5, HKL1, HKT1, HLS1, HMA2, HMG, HMGB1, HMGB3,
HMT-1, HMT3, HO4, HOG1, HOL2, HON4, Hop1, Hop3, HOS3-1, HPR3, HR2, HR4, HRS1, HSFA6A, HSFB4, HSL1, HSP17.4, HSP60-2, HSP93-III, HT1, HTA10, HTA2, HVA22G, HVA22J, HY5,
IAA10, IAA18, IAA20, IAA29, IAA31, IAA34, IAA5, IAR3, IBR10, ICE1, ICK1, ICK5, IDA, IDD1, IDD12, IDH-IV, IDH-V, IGMT1, IGMT4, ILL5, ILR1, ILR2, IMD3, IMP4, IMPA-5,
IMPA-7, IMPA-9, INDH, INP1, IPP1, IPP2, IPT2, IQD10, iqd2, IQD23, IQD25, IQD26, IQD30, IQD6, iqd9, IREG2, IRT3, IRX15, IRX6, ISA1, ISU1, J8, JAC1, JAG, JASON,
JAZ7, JAZ8, JMJ14, KAC2, KCO1, KCR2, KCS17, KCS19, KCS21, KCS7, KEA5, KEG, KEU, KICP-02, KINESIN-13A, KLCR1, KLCR3, KNAT2, KOB1, KPL, KRP6, KT1, KT5, KTF1, LAC12,
LAC5, LAC6, LACS8, LAG13, LAP3, LAP6, LAX1, LBD1, LBD21, LBD25, LBD38, LBD4, LBD41, LBD7, LCB1, LCD, LCL1, LCR15, LCR17, LCR19, LCR2, LCR31, LCR32, LCR38, LCR45,
LCR60, LCR76, LCV2, LDA, LDL2, LEA, LEA14, LEA3, LEP, LGO, LGT5, LGT8, LHCB2.3, LHCB3, LHCB5, LHT7, LHY, LigB, LIL3:2, LIN2, LIP2, LKP2, LLG2, LOG5, LOH2,
LON3, LON4, LOS4, LPAT3, LPLAT2, LpxB, LpxD1, LQY1, LRE, LrgB, LRX1, LSF1, LUG, LUL2, LUL3, LUL4, LUT1, MAKR3, MAKR4, MAMI, maMYB, MAP1B, MAP1D, MAP65-2, MAP65-5,
MAP65-8, MAPKKK16, MAPKKK17, MBD11, MBD4, MBD9, MBF1A, MBR1, MC2, MC3, MC5, MC6, MC9, MCC1, MCCB, MCM5, MDAR1, MEE26, MEE29, MEE4, MEE48, MEE49, MEE66, MEE69, MEE8,
MEE9, MEF22, MEK1, MES1, MES10, MES19, MES6, MES7, Mfl1, MGD1, MGP, MGP4, MGT7, MHK, MIF3, MIND, MIOX2, MIPS1, MIR156h, MIR157d, MIR158a, MIR167c, MIR169h, MIR172d, MIR394a,
MIR399a, MIR399c, MIR405d, MIR416, MIR472, MIR777, MIR778, MIR822, MIR827, MIR831, MIR845a, MIR847, MIR850, MIR853, MIR863, MIR864, MIR865, MIR866, MIR870, MIZ1, MKK10, MKK7, MKK8, MLO14, MLP-300B,
MLP168, MLP329, mMDH2, MMH-1, MMZ1, MNS1, MOP10, MORF1, MORF6, MOS2, MOS6, MPK1, MPK5, MPPalpha, MPPBETA, MRH6, MRPL11, MS2, MSL6, MSP2, MSRB3, MSRB4, MSRB8, MTM1, MTP11,
MTPA1, MTPB1, MUR1, MUR3, MYB110, MYB120, MYB14, MYB16, MYB31, MYB41, MYB45, MYB46, MYB49, MYB50, MYB59, MYB62, MYB64, MYB67, MYB77, MYB83, MYB86, MYB89, NAC006, NAC010, NAC011,
NAC015, NAC019, NAC023, NAC024, NAC028, NAC038, NAC042, NAC046, NAC052, NAC053, NAC057, NAC058, NAC062, NAC070, NAC073, NAC077, NAC083, NAC086, NAC101, NAC103, NAD-ME2, NADP-ME1, NADP-ME3, NAGK, NAGS1,
NAK, NAKR3, NAP1;4, NAP7, NAT7, NATA1, NBP35, NBR1, NCED9, NDB2, NDB3, NDC1, NdhL, NDP1, NDR1, NEET, Nek7, NET1D, NET3C, NF-YA3, NF-YA6, NF-YA8, NF-YB3, NF-YB8, NF-YC5,
NFD3, NFS1, NFU5, NG1, NHL2, NHL25, NHX6, NIC2, NIC3, NIMIN-3, NIMIN1, NIP2, NIP3;1, NIP6;1, NIT4, NOA1, NodGS, NOV, NP1, NPC4, NPGR1, NPR3, NPR4, NPY3, NRAMP2,
NRAMP3, NRAMP6, NRPB10, NRPB6B, NRPD7, NTL, NTMC2T5.2, NTMC2T6.2, NUC-L1, NUDT11, NUDT6, NUDT8, NVL, NYC1, NYE1, OBE2, OBP2, OCT1, OEP16-3, OEP6, OFP17, OFP3, OHP, OLEO1, OLEO4,
OPT2, OPT5, ORC4, ORC6, ORP1A, ORP3C, OSB4, OTP84, OTP85, OTP86, OVA2, OVA4, OVA5, OXS3, OZF2, P1R1, p24beta2, p24delta5, PA200, PAA2, PAB1, PAB5, PAC, PAH1, PAM1,
PANC, PAP1, PAP10, PAP22, PAP28, PAP29, PAP6, PAPS3, PAR2, PARG2, PARP1, PARP2, PAS1, PAT1, PBA1, PBD2, PBL1, PC-MYB1, PCAP1, PCR11, PD1, PDCB4, PDE247, PDE327, PDE345,
PDF1.2c, PDF1.4, PDF2, PDH-E1 BETA, PDIL1-3, PDK1, PDLP3, PDLP7, PDLP8, PDV2, PDX1.2, PEI1, PEL1, PELPK2, PEP7, PERK10, PERK11, PERK14, PERK7, PERK9, PEX11A, PEX19-1, PEX7, PFK7, PGM3,
PGR7, PGSIP1, PGSIP3, PGSIP5, PGY1, PHB5, PHOS32, PHOT1, PHS1, PHT1;7, PHT1;9, PHYB, PHYD, PHYLLO, PI, PIF4, PIL2, PIMT1, PIMT2, PIP5K1, PIP5K5, PIPK11, PIR121, PIRL1, PIRL3,
PIS1, PK3, PKS2, PKT4, PLA2-DELTA, PLA2-GAMMA, PLAT1, PLDALPHA3, PLDGAMMA1, PLDGAMMA2, PLDGAMMA3, PLIM2b, PLL5, PLP4, PLP8, PLT2, PME1, PMH2, PMI2, PMP22, PMS1, PMSR4, PMT1, PMT2, PNT1,
POLA2, POLA3, POLD4, POLGAMMA1, POM1, PP2-A2, PP2-B1, PP2-B10, PP2-B11, PP2-B4, PP2-B5, PP2-B8, PP2AA3, PP2C5, PPa5, PPC3, PPD5, PPOX, PPR2, PPR336, PQL3, PRA1.A3, PRA1.B4, PRA1.B6, PRA7,
PRA8, PRD3, PREP2, PRF3, PRK5, PRL1, PRMT10, PRMT6, PRN, PROPEP5, PROT1, ProT3, PRP39, PRP40C, PRPL11, PRR9, PRX52, PRXCA, PSAE-2, PSAH2, PSAL, PSD2, PSF2, PSRP5, PSY1R,
PTAC16, PTAC3, PTAC4, PTEN1, PTL, PTR1, PTR4, PTR5, PTR6, PUB15, PUB29, PUB54, PUM16, PUM2, PUM21, PUM22, PUM5, PUM9, PUP12, PUP14, PUP16, PUP6, PUX2, PUX3, PUX5,
PWD, PYD1, PYD4, PYL12, PYL3, PYR4, QKY, QWRF4, QWRF8, QWRF9, RA-5, RAB28, RAB8, RABA1g, RABA4D, RABA5d, RABB1C, RABG1, RABG3B, RAC2, RACK1B_AT, RAD23C, RAD51, RAD54, RAE1,
RALFL17, RALFL19, RALFL20, RALFL26, RALFL32, RALFL34, RALFL5, RALFL7, RAN-1, RanBPM, RANGAP1, RANGAP2, RAP2.4, RAV1, RBL, RBL10, RBL4, RBL6, RBP45B, RCAR1, RCAR3, RCI2A, RCI2B, RECA1, RECA2,
RecQl3, REF6, REM1, REM22, REP, REV3, RFC1, RFC3, RGF2, RGLG1, RGLG2, RGLG3, RGP2, RGTA2, RGXT2, RHA2A, RHC2A, RHL41, RHS18, RHS19, RIC2, RIC3, RIC4, RIC5, RID2,
RK2, RK3, RKD2, RKD4, RKD5, RKF2, RL4, RL6, RLK4, RLM1, RLP12, RLP20, RLP26, RLP3, RLP30, RLP36, RLP48, RLP5, RLP54, RLP55, RMA1, RNR1, RNR2A, RNS1, RNS3,
ROC4, ROP1, ROPGAP3, ROPGEF10, ROPGEF3, ROPGEF4, ROPGEF5, ROPGEF7, ROPGEF8, ROT3, RPA32B, RPA70C, RPC14, RPD1, RPH1, RPI2, RPK1, RPK2, RPL15, RPL16A, RPN12b, RPN1B, RPP8, RPS15, RPS17,
RPS19, RPS2, RPS5, RPT5B, RR10, RR16, RR17, RR18, RR20, RRA1, RRA3, RRC1, RRP41, RRP45a, RS2Z32, RS31a, RS40, RSL2, RSZ21, RTFL10, RTFL11, RTFL12, RTFL19, RTFL22, RTFL9,
RTL3, RTM2, RUB1, RUG3, RUS1, RUS6, RVE1, RWA1, RWA2, S1P, SAC3A, SAG101, SAL1, SAL2, SAMC1, SAMDC, SAP7, SAR3, SARA1A, SARD1, SAUR15, SAUR20, SAUR21, SAUR24, SAUR26,
SBH2, SBT3.12, SBTI1.1, SCAMP4, SCE1, SCL21, SCL33, SCO1, SCO2, SCP2, SCPL27, scpl29, scpl4, scpl44, SCPL51, SCPL7, SCRL1, SCRL13, SCRL14, SCRL23, SCRL27, SDE3, SDG16, SDG35, SDG38,
SDH1-2, SDH2-1, SDH2-2, SDH4, SDP1-LIKE, SEC, SEC15A, SEC1B, SEC8, SEN2, SEOR1, SERAT2;1, SFC, SGB1, SGP1, SGT, SHH1, SHM6, SHN1, SHOT1, SIB1, SIGA, SIGF, SIP1, SIP4,
SIS3, SK10, SK13, SK15, SK19, SK21, SK42, SK5, SK6, SK7, SK9, SKdZeta, SKIP1, SKIP3, SKIP4, sks14, sks3, sks7, sks8, SKU5, SLAH1, SLAH2, SLK2, SLK3, SMAP2,
SMB, SmD3, SMO1-1, SMO2-1, SMO2-2, SMP1, SMT3, SNC1, SNL1, SNOR108, SNOR37-2, SNRK2-8, SNRK2.3, SNX2b, SOS1, SOS2, SOT12, SOT7, SOX, SP1L5, SPA4, SPDS3, SPIK, SPK1, SPL1,
SPL2, SPL3, SPL4, SPL5, SPL7, SPO11-2, SPP1, SPPA, SPPL1, SPPL2, SPPL5, SPR1, SPS2F, SPS3F, SPT, SQD1, SQS2, SR, SR30, SR34a, SR34b, SRC2, SRD2, SRF5, SRO3,
SRO4, SRP2, SRS, SS4, SSE1, SSL1, SSL4, ST4C, STE14A, STH, STM, STP4, STP6, STZ, SUC9, SULTR4;1, SUMO2, SUN2, SUT2, SVL4, SWA1, SYD, SYP112, SYP131, SYP52,
SYP61, SYTD, TAF11b, TAF13, TAF14, TAF7, TAFII21, TAP38, TAPX, TAS1A, TBL10, TBL11, TBL18, TBL19, TBL2, TBL28, TBL34, TBL4, TBL42, TBL43, TBL45, TBP1, TCH4, TCP12, TCP15,
TCP20, TCP24, TED6, TEJ, TEM1, TES, TET13, TET14, TET3, TET6, TFIIB, TGA3, TGA7, TGA9, TGG1, TGG2, THH1, Tic20-I, Tic20-IV, TIFY8, TIL, TIL2, TIM10, TIM13, TIM17-1,
TIM50, TIP5;1, TIR1, TK1a, TKL, TMAC2, TOC132, TOC159, TOC33, TOC75-I, TOC75-III, Toc90, TOM22-I, TOM5, TON1A, TON1B, TOP1BETA, TOPP3, TOPP6, TOR, TPI, TPK4, TPL, TPP2, TPPC,
TPPD, TPPF, TPPG, TPPH, TPR13, TPS02, TPS10, TPS9, TRANS11, TRFL10, TRFL3, TRFL4, TRFL5, TRIP-1, TRM11, TRM14, TRM19, TRM21, TRM30, TRM4, TRM5, TRM6, TRM82, TRM9, TRN2,
TRP1, TRXF2, TS1, TSB1, TSC10B, TSO1, TSO2, TT4, TT5, TTG1, TTG2, TTL, TTL2, TTL3, TTN8, TTR1, TUA2, TUA4, TUB1, TUB4, TUB6, TUB8, TY1, U1-70K, U1A,
U2.2, U49.1, U6-26, U6-29, UBA1, UBC23, UBC29, UBC30, UBC33, UBC36, UBC6, UBP13, UBP18, UBP1A, UBP1B, UBP20, UBP25, UBP3, UBQ10, UBQ12, UBQ9, UCH1, UCP3, UF3GT, UGD1,
UGD2, UGE3, UGT71C2, UGT71C3, UGT71C4, UGT72E1, UGT73B2, UGT73B4, UGT73C2, UGT73C6, UGT73D1, UGT76C1, UGT76C2, UGT76D1, UGT76E12, UGT85A4, UKL5, ULI3, ULT1, ULT2, UMAMIT16-psi, UMAMIT30, UMAMIT36, UMAMIT37, UMAMIT42,
UMAMIT43-psi, UMAMIT46, UMAMIT47, UMAMIT7, UNE1, UNE14, UNE17, UNE18, UNE5, UNE9, UPI, UPL5, UPS4, URH1, URH2, UTR2, UTr7, UVR3, UXS3, UXS6, VAB3, VAMP721, VAMP724, VAMP726, VAMP728,
VAP27-1, VAT1, VATG3, VCS, VDD, VEL1, VEL2, VFB2, VGDH2, VHA-E3, VIK, VIM4, VIP2, VIP3, VND7, VPS2.3, VPS24.1, VPS28-2, VPS34, VPS37-1, VPS46.2, VPS54, VSR1, VSR3, VSR5,
VSR7, WAK2, WAK3, WAK5, WAKL1, WAKL5, WEE1, WHY1, WIH3, WIP3, WIT1, WLIM2a, WNK2, WNK5, WOX10, WOX2, WR3, WRKY17, WRKY18, WRKY20, WRKY21, WRKY22, WRKY25, WRKY26, WRKY30,
WRKY31, WRKY43, WRKY45, WRKY47, WRKY48, WRKY50, WRKY55, WRKY59, WRKY67, WRKY69, WRKY75, WRKY8, WRNEXO, WRR4, XBAT34, XCP2, XIE, XIF, XIG, XIP1, XK-2, XLG2, XND1, XPB1, XPO1A,
XPO1B, XRCC3, XT1, XTH11, XTH16, XTH17, XTH18, XTH28, XTH3, XTR6, XXT3, XYP1, YKT61, YLS2, YSL2, YUC2, YUC4, YUC8, ZAT11, ZAT7, ZF2, ZF3, ZIP1, ZIP10, ZIP4,
ZIP7, ZIP9, ZPR4, ZYP1a

Regulon: NAC010 binding targets
Family: NAC
Product: NAC domain containing protein 10
GEO sample: GSM1925600
